Disease: muscular dystrophy, limb-girdle, autosomal recessive 28
Species: Homo sapiens
Database: GenCC gene-disease validity submissions
Identifier: MONDO:0957270

Genes (1):
- HMGCR (3-hydroxy-3-methylglutaryl-CoA reductase): strong (autosomal recessive, Labcorp Genetics (formerly Invitae)) PMID:36745799 PMID:37167966; moderate (autosomal recessive, G2P) PMID:36745799 PMID:37167966; supportive (autosomal recessive, Orphanet) PMID:36745799 PMID:37167966
